# TG(14:1(9Z)/20:4(5Z,8Z,11Z,14Z)/20:3(5Z,8Z,11Z))

Organism: Homo sapiens
Source: Harmonizome dataset HMDB Metabolites of Enzymes
Set type: metabolite
Association: protein-metabolite associations by manual literature curation
Measurement: association by literature curation

Genes (34):
- CETP (cholesteryl ester transfer protein)
- MOGAT3 (monoacylglycerol O-acyltransferase 3)
- MGLL (monoglyceride lipase)
- APOE (apolipoprotein E)
- CES1 (carboxylesterase 1)
- CPT1B (carnitine palmitoyltransferase 1B)
- LIPC (lipase C, hepatic type)
- APOA5 (apolipoprotein A5)
- CPT2 (carnitine palmitoyltransferase 2)
- PNLIP (pancreatic lipase)
- LIPA (lipase A, lysosomal acid type)
- DGAT1 (diacylglycerol O-acyltransferase 1)
- LIPE (lipase E, hormone sensitive type)
- MTTP (microsomal triglyceride transfer protein)
- PNLIPRP2 (pancreatic lipase related protein 2 (gene/pseudogene))
- APOC3 (apolipoprotein C3)
- MOGAT2 (monoacylglycerol O-acyltransferase 2)
- P4HB (prolyl 4-hydroxylase subunit beta)
- PNPLA4 (patatin like domain 4, phospholipase and triacylglycerol lipase)
- LIPG (lipase G, endothelial type)
- CPT1A (carnitine palmitoyltransferase 1A)
- SLC27A1 (solute carrier family 27 member 1)
- APOA4 (apolipoprotein A4)
- DGAT2 (diacylglycerol O-acyltransferase 2)
- APOB (apolipoprotein B)
- PLB1 (phospholipase B1)
- LIPF (lipase F, gastric type)
- CD36 (CD36 molecule (CD36 blood group))
- PNLIPRP1 (pancreatic lipase related protein 1)
- PNPLA3 (patatin like domain 3, 1-acylglycerol-3-phosphate O-acyltransferase)
- APOA1 (apolipoprotein A1)
- LPL (lipoprotein lipase)
- CEL (carboxyl ester lipase)
- MOGAT1 (monoacylglycerol O-acyltransferase 1)

Link: http://www.hmdb.ca/metabolites/HMDB48166
